Organism: Homo sapiens
Source: ChEA3 tissue library, circulatory
Content: genes co-expressed with the factor in samples of this tissue

Co-expressed genes (300):
ASB7 INTS2 FBXO28 REST NAA30 WASHC4 ZNF286A SMARCAD1 ZMYM4 SBNO1 SUDS3 ZFP62 ANKRD50 MGA USP25 IDE EIF2S3 PPP6R3 ZFX INTS8 HECTD1 XPO4 BCAT1 ARFGEF2 MED23
ATP7A MEX3C ZNF112 BAG5 PUS7 PLEKHA8 RC3H2 AQR CDK13 ZNF426 ZSCAN29 UBA6 SACS DNAJC13 ZNF614 CSNK1A1 PDS5A PRR14L MIB1 CPSF2 CCNT1 PAFAH1B2 TNKS POMK APPBP2
MDM2 DIP2B CSNK1G1 KDM5A ZNF227 DESI2 DPRXP1 RLIM SOCS6 ZNF770 ZZZ3 ZDHHC2 CUL5 LTN1 ZBTB6 CDCA4P4 SKIC3 TRIP12 MTMR9 GTF3C3 WDR43 PTK2 ZNF623 SLC25A51 MAN1A2
ATP6V1A WDR11 ATP11C AC092835.2 MFAP3 KLHL9 SLC16A1 RP11-113D6.10 NECTIN3 UBR1 PRKD3 GABPB1 ZNF24 ATR DCUN1D3 STX6 STAG1 MFN1 CMTR2 ATL3 PEX13 DDX6 MDN1 CDK17 EXOC1
RBM27 ELP3 CAND1 RANBP6 GPR180 RP11-635N19.2 TOR1AIP2 APAF1 TMEM184C UGGT1 TCF12 SLC39A10 ARFGEF1 ADAM17 ZFYVE9 WRN ABL2 ATE1 ZNF322 OTUD7B HEATR1 TMED2 MTMR4 FNDC3B ZFP90
TNPO1 SLC4A7 ZBTB11 DCUN1D4 CANX CLPX TRAPPC8 SCYL2 ZDHHC21 RPEP1 RELL1 CCDC50 CHM ZNF229 PIK3R4 ATF2 RAP2A METTL15 MORC3 ALS2 MACF1 G3BP1 CTNNB1 VMA21 NBAS
ACOX1 KLHL42 EXOC2 CLTC ZNF146 WDFY3 EDEM3 ZBED6 ZMYM1 KRT18P31 UTP20 SPAST ZNF252P ASCC3 FNBP1L DPP8 ZNF451 EXOC5 PKN2 ZBTB18 TLK2 GOLGA3 SLC39A9 ZDBF2 HBS1L
KLHDC10 RP11-445J14.1 NSD1 MECOM ANKRD13C UTRN SMAD5 EIF2A FRYL UHRF2 ITPR2 USP9X UBR2 DDX3X SNTB2 SENP2 ECPAS STRN3 PPP4R2 IRGQ AFG2A DIS3 ZNF627 USP6NL AGPAT5
VIRMA OPA1 DNAJC3 GDI2 UBR5 ATP6V0A2 LNX2 CACUL1 OSBPL11 RAB33B MACO1 PBRM1 PALS2 ZYG11B PHF6 HEATR5B AC096949.1 ORC2 TSPYL5 PIGN ZNF28 NFU1P2 APC CHD6 EIF4B
RBM45 RANBP2 BNIP2 ZBTB34 RIF1 TTC21B FTH1P24 SLC25A14P1 SP3 CDKAL1 LRP6 TBCCD1 POLR2B CAMSAP2 ZNF543 AL109923.1 BIRC6 CLCN3 CRNKL1 GIGYF2 TAF2 ZKSCAN2 PELI2 MTMR6 LDHAL6B
RNF169 RP11-382A20.3 GNAI3 CDYL2 UBE4A NCK1 ERCC6L2 RHOT1 FASTKD2 NAA15 COPB1 SPTBN1 ZXDA FAM199X DENND4C LARS1 ZNF805 DHX15 SASH1 EXOC8 DNAJC14 SMU1 CEP120 AGPS SLC25A24
TRAPPC11 RP11-631M21.7 DYNC1H1 HCFC2 TPP2 ZNF140 RP11-39E3.5 RAB3GAP2 AHNAK ZNF234 RPRD1A LMTK2 SLF2 ZXDB GALK2 POGK PTPN4 RAPGEF2 GNB4 LIN7C SMG1P5 RPL7L1P12 PTPRK ZNF879 PPP4R1

Transcription factor: ZNF518B (zinc finger protein 518B)
